RNF222
Homo sapiens, miEAA, miRTarBase mature

microRNAs (34):
- hsa-miR-1247-3p
- hsa-miR-1271-3p
- hsa-miR-1279
- hsa-miR-1281
- hsa-miR-1304-3p
- hsa-miR-1307-3p
- hsa-miR-143-5p
- hsa-miR-188-5p
- hsa-miR-197-3p
- hsa-miR-3116
- hsa-miR-3182
- hsa-miR-3190-5p
- hsa-miR-3713
- hsa-miR-4284
- hsa-miR-4485-5p
- hsa-miR-4634
- hsa-miR-4638-5p
- hsa-miR-4701-5p
- hsa-miR-4742-3p
- hsa-miR-4772-3p
- hsa-miR-550a-3-5p
- hsa-miR-550a-5p
- hsa-miR-5693
- hsa-miR-5698
- hsa-miR-579-5p
- hsa-miR-588
- hsa-miR-6499-3p
- hsa-miR-661
- hsa-miR-6741-3p
- hsa-miR-6778-3p
- hsa-miR-6807-5p
- hsa-miR-6866-3p
- hsa-miR-6890-3p
- hsa-miR-7151-5p
